Cell type: Hematopoietic stem cell, Bone marrow
Species: Homo sapiens
Database: CellMarker 2.0
Cell Ontology: CL:0000037
Papers: Systematic analysis of reportedly distinct populations of multipotent bone marrow-derived stem cells reveals a lack of distinction. Tissue engineering 2002 (PMID 12459053) | Low-dose insulin-like growth factor binding proteins 1 and 2 and angiopoietin-like protein 3 coordinately stimulate ex vivo expansion of human umbilical cord blood hematopoietic stem cells as assayed in NOD/SCID gamma null mice. Stem cell research & therapy 2014 (PMID 24886724) | A comprehensive single cell transcriptional landscape of human hematopoietic progenitors. Nature communications 2019 (PMID 31160568) | Harnessing hematopoietic stem cell low intracellular calcium improves their maintenance in vitro. Cell stem cell 2019 (PMID 31178255) | Extensive Remodeling of the Immune Microenvironment in B-cell Acute Lymphoblastic Leukemia. Cancer cell 2020 (PMID 32470390) | MYC Promotes Bone Marrow Stem Cell Dysfunction in Fanconi Anemia. Cell stem cell 2020 (PMID 32997960) | Clonal evolution of acute myeloid leukemia revealed by high-throughput single-cell genomics. Nature communications 2020 (PMID 33087716) | The Transition from Quiescent to Activated States in Human Hematopoietic Stem Cells Is Governed by Dynamic 3D Genome Reorganization. Cell stem cell 2020 (PMID 33242413)
Tissue: Bone marrow
Condition: normal

Marker genes (71):
- KITLG (KIT ligand): reported as SCF; company (PMID )
- CXCR4 (C-X-C motif chemokine receptor 4): reported as CD184; company (PMID )
- VCAM1 (vascular cell adhesion molecule 1): reported as CD106; company (PMID )
- BMI1 (BMI1 proto-oncogene, polycomb ring finger): company (PMID )
- ELN (elastin): experiment (PMID 32470390)
- KCNJ13 (potassium inwardly rectifying channel subfamily J member 13): experiment (PMID 32470390)
- CRYGD (crystallin gamma D): experiment (PMID 32470390)
- ITGA2B (integrin subunit alpha 2b): reported as CD41; company (PMID )
- PROCR (protein C receptor): reported as EPCR; company (PMID )
- GFI1 (growth factor independent 1 transcriptional repressor): company (PMID )
- SLAMF1 (signaling lymphocytic activation molecule family member 1): reported as CD150; company (PMID )
- ITGA6 (integrin subunit alpha 6): reported as CD49f; company (PMID ); experiment (PMID 33242413)
- CD93 (CD93 molecule): company (PMID )
- ABCG2 (ATP binding cassette subfamily G member 2 (JR blood group)): reported as CD338; company (PMID )
- CD44 (CD44 molecule (IN blood group)): company (PMID )
- CD45RA: experiment (PMID 33242413)
- SPINK2 (serine peptidase inhibitor Kazal type 2): experiment (PMID 32470390)
- MCL1 (MCL1 apoptosis regulator, BCL2 family member): company (PMID )
- MPL (MPL proto-oncogene, thrombopoietin receptor): reported as CD110; company (PMID ); experiment (PMID 32470390)
- Erythropoietin receptor: company (PMID )
- ALDH1A1 (aldehyde dehydrogenase 1 family member A1): company (PMID )
- NECTIN1 (nectin cell adhesion molecule 1): reported as CD111; company (PMID )
- HOXB6 (homeobox B6): experiment (PMID 32470390)
- MMRN1 (multimerin 1): experiment (PMID 32470390)
- KDR (kinase insert domain receptor): reported as CD309, FLK1; company (PMID )
- PTPRC (protein tyrosine phosphatase receptor type C): reported as CD45; company (PMID )
- HLF (HLF transcription factor, PAR bZIP family member): experiment (PMID 32470390)
- PECAM1 (platelet and endothelial cell adhesion molecule 1): reported as CD31; company (PMID )
- IL7R (interleukin 7 receptor): reported as CD127; company (PMID )
- FLT3 (fms related receptor tyrosine kinase 3): reported as CD135, FLK2; company (PMID ); experiment (PMID 32470390)
- CD48 (CD48 molecule): company (PMID )
- PROM1 (prominin 1): reported as CD133; company (PMID ); experiment (PMID 12459053)
- PTEN (phosphatase and tensin homolog): company (PMID )
- STAT5B (signal transducer and activator of transcription 5B): company (PMID )
- LAPTM4B (lysosomal protein transmembrane 4 beta): experiment (PMID 32470390)
- HOXA3 (homeobox A3): experiment (PMID 32470390)
- FGD5 (FYVE, RhoGEF and PH domain containing 5): experiment (PMID 31178255)
- STAT5A (signal transducer and activator of transcription 5A): company (PMID )
- VEGFR-2: company (PMID )
- KLF1 (KLF transcription factor 1): experiment (PMID 32470390)
- CD34 (CD34 molecule): company (PMID ); experiment (PMID 24886724, 31160568, 33087716, 33242413, 34349096)
- Prominin 2: company (PMID )
- NGFR (nerve growth factor receptor): reported as CD271; company (PMID )
- MECOM (MDS1 and EVI1 complex locus): reported as EVI1; company (PMID )
- CD33 (CD33 molecule): company (PMID )
- MEIS1 (Meis homeobox 1): experiment (PMID 32470390)
- MYC (MYC proto-oncogene, bHLH transcription factor): reported as c-Myc; company (PMID )
- CDCP1 (CUB domain containing protein 1): company (PMID )
- GATA2 (GATA binding protein 2): company (PMID )
- CD244 (CD244 molecule): company (PMID )
- ESAM (endothelial cell adhesion molecule): company (PMID )
- ATP8B4 (ATPase phospholipid transporting 8B4 (putative)): experiment (PMID 32470390)
- THY1 (Thy-1 cell surface antigen): reported as CD90; company (PMID ); experiment (PMID 24886724, 31160568, 32470390, 33242413)
- ZBTB16 (zinc finger and BTB domain containing 16): reported as PLZF; company (PMID )
- MYB (MYB proto-oncogene, transcription factor): company (PMID )
- Podocalyxin: company (PMID )
- CD38 (CD38 molecule): company (PMID ); experiment (PMID 24886724, 33242413)
- TEK (TEK receptor tyrosine kinase): company (PMID )
- CASP3 (caspase 3): reported as SCA-1; company (PMID )
- VWF (von Willebrand factor): experiment (PMID 32470390)
- CLEC3B (C-type lectin domain family 3 member B): experiment (PMID 32470390)
- CTNNAL1 (catenin alpha like 1): experiment (PMID 31178255)
- EXD2 (exonuclease 3'-5' domain containing 2): experiment (PMID 32470390)
- ABCB1 (ATP binding cassette subfamily B member 1): reported as CD243; company (PMID )
- FAM124B (family with sequence similarity 124 member B): experiment (PMID 32470390)
- ENG (endoglin): company (PMID )
- AVP (arginine vasopressin): experiment (PMID 32997960, 34349096)
- KIT (KIT proto-oncogene, receptor tyrosine kinase): reported as CD117; company (PMID ); experiment (PMID 33087716)
- SPIB (Spi-B transcription factor): company (PMID )
- CRHBP (corticotropin releasing hormone binding protein): experiment (PMID 32470390, 34349096)
- SPI1 (Spi-1 proto-oncogene): company (PMID )
